# serine-type endopeptidase inhibitor activity (GO:0004867)

Organism: Mus musculus
Source: miEAA, GO Annotations indirect mature

microRNAs (71):
mmu-miR-105, mmu-miR-106a-5p, mmu-miR-124-3p, mmu-miR-1251-5p, mmu-miR-125a-3p, mmu-miR-125b-2-3p, mmu-miR-135a-5p, mmu-miR-149-5p, mmu-miR-15a-5p, mmu-miR-16-5p, mmu-miR-17-5p, mmu-miR-181a-5p, mmu-miR-1843b-5p, mmu-miR-1894-3p, mmu-miR-1903, mmu-miR-1927, mmu-miR-1943-5p, mmu-miR-1970, mmu-miR-19b-3p, mmu-miR-200b-3p, mmu-miR-20a-5p, mmu-miR-223-3p, mmu-miR-224-5p, mmu-miR-24-3p, mmu-miR-26a-5p,
mmu-miR-27a-3p, mmu-miR-290a-3p, mmu-miR-292a-3p, mmu-miR-297a-5p, mmu-miR-297b-3p, mmu-miR-301b-3p, mmu-miR-3057-3p, mmu-miR-3057-5p, mmu-miR-3082-5p, mmu-miR-30a-5p, mmu-miR-30b-5p, mmu-miR-30c-5p, mmu-miR-30d-5p, mmu-miR-30e-5p, mmu-miR-320-3p, mmu-miR-329-3p, mmu-miR-340-5p, mmu-miR-344f-3p, mmu-miR-3470b, mmu-miR-3473c, mmu-miR-362-3p, mmu-miR-362-5p, mmu-miR-384-5p, mmu-miR-425-5p, mmu-miR-466a-3p,
mmu-miR-466d-3p, mmu-miR-466e-3p, mmu-miR-466f-3p, mmu-miR-466i-3p, mmu-miR-466n-3p, mmu-miR-466q, mmu-miR-467a-5p, mmu-miR-467f, mmu-miR-467g, mmu-miR-5098, mmu-miR-5101, mmu-miR-541-5p, mmu-miR-599, mmu-miR-669c-3p, mmu-miR-669m-3p, mmu-miR-743a-3p, mmu-miR-743b-3p, mmu-miR-7b-5p, mmu-miR-875-3p, mmu-miR-881-3p, mmu-miR-9-5p
